Organism: Homo sapiens
Source: Enrichr library Rummagene signatures
Set type: gene sets mined from supplementary tables of open-access papers
Resource: https://rummagene.com/

Labelled down (284):
ACOX2 ACSS2 ACTA2 ACTB ACTG1 ADAM9 ADAMTS1 ADAMTSL1 ADD3 AHNAK AK5 AKAP12 AKR1B1 AKR1C1 AKR1C2 AKR1C3 AKR1C4 ALDH3A2 ALDH7A1 ALPK2 ANGPT1 ANKRD13A ANKRD29 ANTXR2 ASAP1
ATF3 ATP6V0E2 ATP6V1B2 ATP9A BASP1 BDKRB1 BGLAP BNC2 C1R CACNB3 CALD1 CAMK2N1 CASP4 CASP5 CAVIN1 CBR3 CCDC9B CCND1 CD248 CDH11 CDH2 CEMIP CFH CFI CHI3L1
CITED2 CLDN11 CLMP CMKLR2 CNKSR3 CNN2 CNTNAP1 COL14A1 COLEC12 COMMD7 COPRS CPA4 CRIM1 CTNNAL1 CTSB CTSK CTSL CTSV CTXN1 CUL4B CXCL12 CYP1B1 DAB2 DOCK11 DOP1B
DPYSL2 DRAM1 DUSP1 DUSP6 EBF3 ECI2 ECM1 EFEMP1 EFNB2 EGR1 EGR2 ERRFI1 ESYT1 EVA1A EXT1 FAR2 FBLN1 FBLN5 FBN2 FEZ1 FHL2 FHOD3 FLNC FLOT2 FNBP1
FOS FOSB FOXQ1 FST FTH1 FYCO1 G6PD GAS1 GAS6 GBP1 GBP2 GBP3 GEM GLIPR1 GLIPR2 GNG11 GNG12 GPD1L GPNMB GPR162 GPX1 GPX4 GYPC HEG1 HEPH
HSD17B11 HSPA8 HSPH1 IFFO1 IGFBP4 IGFBP6 IL17D IL6 INSIG1 ITGB5 ITGBL1 ITPRIP JUN KAT2B KCNJ2 KCNK2 KIAA1217 KITLG KLF6 KLF9 KRT19 KRTAP1-1 KRTAP1-3 KRTAP1-4 KRTAP1-5
LAMA3 LAMA4 LAMB1 LAMP2 LARP6 LDB2 LDLR LGALS1 LIPA LMNA LOXL1 LPIN1 LPXN LRRC20 LRRN3 LXN LYPD1 MACIR MAP1B MAPKAPK3 MAT2A MCL1 MDK MEGF6 MFAP5
MME MNDA MOCS1 MT1X MT2A MVP MXRA8 MYH10 MYH9 MYL9 MYLK MYOF NABP1 NDP NETO2 NEXN NFIB NHS NQO1 NR4A2 NRP1 NTNG1 PCDH18 PDE5A PDE7B
PEA15 PFN1 PITX1 PLAAT3 PLAT PLCB1 PLEKHG4 POLR2L PPP1R15A PPP2R2B PRDM1 PRUNE2 PSME1 PYCARD PYHIN1 QPCT RAB7B RASD1 RBPJ RDH5 RFTN1 RGL1 RGMB RGS4 SCARA3
SDCBP SELENOP SEMA5A SFRP4 SGK1 SHISAL1 SLC1A3 SLC2A14 SLC2A3 SLC2A6 SLIT2 SMAGP SMS SNTB1 SOX11 SPOCD1 SPRY1 SRGN STAMBPL1 STING1 STK17B STRADB SUGCT SVEP1 SVIL
SYNC SYT11 SYTL2 TAF9B TAGLN TAGLN2 TCF12 TEAD2 TENM4 TFRC TGFBR3 THBS1 TKT TMEM119 TMEM200A TMSB15A TMSB4X TNC TNFRSF14 TNFRSF19 TOX2 TPM4 TRIOBP TUBA1A UBASH3B
UCHL1 UGCG VAMP5 VCAM1 VCL VEGFC WNT5A ZFP36 ZYX

Gene set: PMC7566571-supp 075176.120 Supplemental Tables.xlsx-Supplemental Table S9-Down In MSC Chond 2
Study: PMC7566571
